EIF4A3
Homo sapiens, miEAA, NPInter mature

microRNAs (9):
hsa-miR-331-3p, hsa-miR-183-3p, hsa-miR-154-3p, hsa-miR-487a-3p, hsa-miR-367-3p, hsa-miR-376a-3p, hsa-miR-877-3p, hsa-miR-376b-3p, hsa-miR-324-3p
